Compound: HG2+
Species: Homo sapiens
Database: DGIdb

Targets (10):
- AQP1 (aquaporin 1 (Colton blood group)): inhibitor; GuideToPharmacology
- AQP10 (aquaporin 10): inhibitor; GuideToPharmacology
- AQP2 (aquaporin 2): inhibitor; GuideToPharmacology
- AQP3 (aquaporin 3 (Gill blood group)): inhibitor; GuideToPharmacology
- AQP5 (aquaporin 5): inhibitor; GuideToPharmacology
- AQP6 (aquaporin 6): activator; GuideToPharmacology
- AQP7 (aquaporin 7): inhibitor; GuideToPharmacology
- AQP8 (aquaporin 8): inhibitor; GuideToPharmacology
- AQP9 (aquaporin 9): inhibitor; GuideToPharmacology
- MIP (major intrinsic protein of lens fiber): inhibitor; GuideToPharmacology
